# Periosteum-derived Progenitor cell:Periosteum

Organism: Homo sapiens
Source: Enrichr library CellMarker Augmented 2021
Set type: marker genes of a cell type
Resource: http://biocc.hrbmu.edu.cn/CellMarker/

Genes (101):
- ADGRL4 (adhesion G protein-coupled receptor L4)
- ALCAM (activated leukocyte cell adhesion molecule)
- ANGPTL2 (angiopoietin like 2)
- BGN (biglycan)
- C1QB (complement C1q B chain)
- C1QC (complement C1q C chain)
- C1QTNF5 (C1q and TNF related 5)
- C1R (complement C1r)
- C1S (complement C1s)
- C3 (complement C3)
- CCDC80 (coiled-coil domain containing 80)
- CCL2 (C-C motif chemokine ligand 2)
- CD9 (CD9 molecule)
- CDH11 (cadherin 11)
- CH25H (cholesterol 25-hydroxylase)
- COL16A1 (collagen type XVI alpha 1 chain)
- COL1A2 (collagen type I alpha 2 chain)
- COL3A1 (collagen type III alpha 1 chain)
- COL8A2 (collagen type VIII alpha 2 chain)
- CTSB (cathepsin B)
- CTSO (cathepsin O)
- CXCL12 (C-X-C motif chemokine ligand 12)
- CYBRD1 (cytochrome b reductase 1)
- DCN (decorin)
- DKK3 (dickkopf Wnt signaling pathway inhibitor 3)
- DOCK1 (dedicator of cytokinesis 1)
- DPYSL3 (dihydropyrimidinase like 3)
- DSE (dermatan sulfate epimerase)
- EFEMP1 (EGF-like fibulin extracellular matrix protein 1)
- EMP1 (epithelial membrane protein 1)
- EPAS1 (endothelial PAS domain protein 1)
- F3 (coagulation factor III, tissue factor)
- FAM114A1 (family with sequence similarity 114 member A1)
- FAP (fibroblast activation protein alpha)
- FIBIN (fin bud initiation factor homolog)
- FMOD (fibromodulin)
- FSTL1 (follistatin like 1)
- GJA1 (gap junction protein alpha 1)
- GNA14 (G protein subunit alpha 14)
- GPNMB (glycoprotein nmb)
- GSN (gelsolin)
- HTRA1 (HtrA serine peptidase 1)
- IGFBP3 (insulin like growth factor binding protein 3)
- IGFBP7 (insulin like growth factor binding protein 7)
- IL1R1 (interleukin 1 receptor type 1)
- IL33 (interleukin 33)
- IL36R (interleukin 36 receptor)
- INHBA (inhibin subunit beta A)
- ISLR (immunoglobulin superfamily containing leucine rich repeat)
- KCNMA1 (potassium calcium-activated channel subfamily M alpha 1)
- LACC1 (laccase domain multifunctional purine nucleosidase 1)
- LPAR1 (lysophosphatidic acid receptor 1)
- LRP1 (LDL receptor related protein 1)
- LTBP2 (latent transforming growth factor beta binding protein 2)
- LUM (lumican)
- MEDAG (mesenteric estrogen dependent adipogenesis)
- MGLL (monoglyceride lipase)
- MMP14 (matrix metallopeptidase 14)
- MMP2 (matrix metallopeptidase 2)
- MRGPRF (MAS related GPR family member F)
- MT1M (metallothionein 1M)
- MXRA5 (matrix remodeling associated 5)
- MYL9 (myosin light chain 9)
- MYLK (myosin light chain kinase)
- MYOF (myoferlin)
- NRP2 (neuropilin 2)
- OLFML2B (olfactomedin like 2B)
- OLFML3 (olfactomedin like 3)
- PAMR1 (peptidase domain containing associated with muscle regeneration 1)
- PCDHGC3 (protocadherin gamma subfamily C, 3)
- PDCD1LG2 (programmed cell death 1 ligand 2)
- PDGFRA (platelet derived growth factor receptor alpha)
- PDGFRB (platelet derived growth factor receptor beta)
- PLA2R1 (phospholipase A2 receptor 1)
- PLPP3 (phospholipid phosphatase 3)
- PLSCR4 (phospholipid scramblase 4)
- POSTN (periostin)
- PRRX1 (paired related homeobox 1)
- PTPRC (protein tyrosine phosphatase receptor type C)
- PXDC1 (PX domain containing 1)
- RARRES1 (retinoic acid receptor responder 1)
- RGL1 (ral guanine nucleotide dissociation stimulator like 1)
- RIN2 (Ras and Rab interactor 2)
- SEMA5A (semaphorin 5A)
- SERPING1 (serpin family G member 1)
- SPARC (secreted protein acidic and cysteine rich)
- SPP1 (secreted phosphoprotein 1)
- SRPX2 (sushi repeat containing protein X-linked 2)
- SSPN (sarcospan)
- TAGLN (transgelin)
- TEK (TEK receptor tyrosine kinase)
- TGFBI (transforming growth factor beta induced)
- THBS2 (thrombospondin 2)
- THY1 (Thy-1 cell surface antigen)
- TIMP2 (TIMP metallopeptidase inhibitor 2)
- TNC (tenascin C)
- TNS1 (tensin 1)
- TNS3 (tensin 3)
- TREM2 (triggering receptor expressed on myeloid cells 2)
- VCAM1 (vascular cell adhesion molecule 1)
- VWF (von Willebrand factor)
